positive regulation of artery morphogenesis
Homo sapiens, miEAA, miRPathDB GO Biological process mature

microRNAs (8):
- hsa-miR-195-5p
- hsa-miR-424-5p
- hsa-miR-4524a-5p
- hsa-miR-4524b-5p
- hsa-miR-497-5p
- hsa-miR-503-5p
- hsa-miR-646
- hsa-miR-6838-5p
